Organism: Homo sapiens
Source: Enrichr library Rummagene signatures
Set type: gene sets mined from supplementary tables of open-access papers
Resource: https://rummagene.com/

Labelled down (575):
ABCF2, ABCF2-H2BK1, ABHD12, ACD, ACOT11, ACOT7, ACTG2, ADGRL2, ADNP, ADRM1, AEN, AGO1, AIMP2, AK1, AKT1S1, ALDH16A1, ALDH1B1, ALDH4A1, ALDOA, ALG1, ALG1L2, ALKBH4, ALYREF, ANGPTL2, ANTKMT,
APLN, APRT, ARF5, ARHGDIA, ARHGDIG, ARID5A, ARMC5, ARMC6, ARMCX6, ASPNAT, ATAD3A, ATAD3B, ATAD3C, ATF5, ATP6V0B, ATP6V0C, ATPAF2, AURKAIP1, AVEN, BAD, BAHD1, BARX1, BCS1L, BICDL1, BOK,
BOLA2, BOLA2B, BOP1, BORCS8, BRMS1, BUD23, BYSL, C1GALT1C1, CANT1, CAPN15, CARMIL2, CASP2, CAVIN1, CCDC124, CCDC85B, CCDC85C, CCDC86, CCND3, CD160, CD276, CDC20, CDC25A, CDC42EP2, CDK2AP2, CDK4,
CDKN2AIP, CEBPA, CEND1, CENPB, CENPO, CFD, CHAMP1, CHERP, CIPC, CISH, CITED4, CLIC3, CLN6, CLUH, CNDP2, CNN1, CNN2, COA3, COMMD5, COMTD1, COPS7B, CORO1A, COTL1, CRACR2B, CSK,
CTDP1, CTDSP1, CTDSPL, CTU1, CTU2, CTXN1, CXXC1, CYC1, CYSLTR2, DBN1, DCTPP1, DCXR, DDN, DDX28, DDX39A, DDX49, DDX56, DGKZ, DHRS13, DHX34, DHX37, DNAJB1, DNAL1, DOHH, DPYSL4,
DTX4, DUS3L, DUSP2, DUSP3, DUSP5, DUSP7, DUSP8, EEF1A2, EEF1AKMT4, EFHD2, EGR1, EHMT2, EIF5A, EIF5AL1, EIF6, EMC6, ENO1, EPOP, EPPK1, ERF, ESRRA, ESS2, EXOSC4, FAM174C, FAM219A,
FAM222A, FARSA, FASTKD4, FAU, FBXL19, FBXO31, FBXO41, FEM1A, FGFRL1, FIBP, FKRP, FLNC, FMN2, FN3KRP, FOSB, FOSL2, FOXC1, FSCN1, FUS, FZD9, GADD45GIP1, GET3, GFER, GFUS, GFY,
GINS2, GJC1, GLA, GLYCTK, GNAL, GNB2, GPATCH3, GPI, GPRIN1, GRINA, GRK6, GRPEL1, GRWD1, GSG1, H2AC20, H2AX, HAND2, HAUS7, HGH1, HIC2, HM13, HMOX1, HOXA11, HOXB2, HPS6,
HRAS, HSD17B10, HSPA1B, HSPA8, HSPBP1, HYAL3, HYPK, ICOSLG, ID3, IER3, IER5L, IFFO2, IFRD2, IGFBP6, ILKAP, IMP3, IMP4, IMPA2, IMPDH1, INKA1, INO80E, INPP4B, IPO4, IRF3, ISG20L2,
JMJD7-PLA2G4B, JMJD8, JTB, JUNB, KAZN, KCNG1, KHSRP, KIF1C, KLC3, KLHL21, KLHL26, KRT18, KRT19, KRT8, L3MBTL2, LAGE3, LAMTOR1, LASP1, LIF, LMNB2, LRFN1, LRRC59, LRRC75A, MAFK, MANEAL,
MAP6D1, MARS2, MATK, MCAT, MCM2, MCM7, MCOLN1, MCRIP2, MCRS1, MEA1, MECR, MED16, METRNL, METTL16, METTL26, MICAL2, MIDN, MIEF2, MOGS, MPZL1, MRM1, MRM3, MRPL11, MRPL12, MRPL21,
MRPL23, MRPL37, MRPL4, MRPS12, MRPS2, MRPS34, MRTO4, MSRB1, MSTO1, MYBBP1A, MYBL2, MYL9, NAA10, NAB2, NABP2, NACC1, NAT10, NCLN, NDUFB9, NECTIN1, NEFH, NFKBIB, NHERF1, NHERF2, NICN1,
NID1, NIP7, NLE1, NOC2L, NOC4L, NOL12, NOL6, NOP16, NOP56, NOS3, NOSIP, NPAS1, NPM3, NR2C2AP, NSUN5, NSUN5P2, NTMT1, NTNG2, NUAK2, NUBP2, NUDC, NUTF2, NXF1, NXPH3, NXPH4,
NXT1, OAZ2, ODC1, ORAI3, OVCA2, PAM16, PARD6A, PCDHGB7, PDGFB, PDXP, PES1, PEX11B, PFAS, PGAM5, PGRMC2, PHB1, PHPT1, PHRF1, PINX1, PITX1, PKNOX1, PKP3, PLA2G4B, PLEKHB2, PLK3,
PODXL2, POLD2, POLR1A, POLR1G, POLR2E, POLR3K, POLRMT, PPAN, PPAN-P2RY11, PPIF, PPP1CA, PPP1R14B, PPRC1, PQBP1, PRKAR1B, PRMT1, PRMT5, PRMT7, PRPF19, PSMC3, PSMC4, PSME3, PSMG3, PSRC1, PTGES2,
PTRH1, PUS1, PUSL1, PVR, PWP2, PYCR3, RAB31, RAB36, RAB5B, RAC3, RASSF7, RBM14, RBM14-RBM4, RBM42, RDH13, RELB, RETREG2, RHOG, RIMS4, RNASEH2C, RNF114, RNF185, RNF187, RNF4, RNF40,
RPL15, RPL32, RPL8, RPLP0, RPLP0P6, RPS10, RPS6KA4, RPS6KB2, RPUSD2, RRP1, RRP7A, RRP7BP, RRP9, RRS1, RTN4R, RUVBL2, S100A2, SAC3D1, SAMD1, SAPCD2, SCNN1A, SCRIB, SDF2L1, SEMA3F, SERTAD1,
SF3A1, SF3B4, SF3B5, SGTA, SH3BP1, SHPK, SIK1, SIVA1, SLC19A1, SLC25A10, SLC27A4, SLC27A5, SLC29A1, SLC2A1, SLC35A4, SLC35E1, SLC39A4, SLC4A2, SLC52A1, SLC52A2, SLC5A6, SLC61A1, SLC6A17, SLC7A5, SLC9A3,
SLX9, SMARCD2, SMIM12, SMPD2, SMPD4, SMYD5, SNAI1, SNAPC4, SNCG, SNRNP25, SNRPB, SNU13, SNURF, SNX12, SNX17, SOX18, SOX8, SPAAR, SPATA2, SPATA2L, SPATA33, SPHK1, SPINDOC, SPOUT1, SRM,
SRRT, SRSF2, STBD1, STMN3, SUOX, SURF2, SWSAP1, SYN1, SYTL1, SZRD1, TADA2B, TAF10, TAGLN, TBL3, TCF7, TEAD4, TELO2, TFPI2, TGIF1, TGM2, THEM6, THOC6, TIMM13, TIMM50, TIMM8B,
TLCD1, TLCD3A, TMEM102, TMEM106C, TMEM158, TMEM201, TMEM250, TMEM51, TMEM52, TMEM79, TNFRSF12A, TNNC1, TNS2, TOMM22, TOMM40, TOMM6, TOR4A, TP53, TRABD, TRAF2, TRAP1, TRAPPC2L, TRIM28, TRIM32, TRIM56,
TRMT61A, TRNP1, TSC22D3, TSEN54, TSSC4, TTC7A, TUBA1A, TUBB3, TWIST1, U2AF2, UBE2M, UBL4A, UCK1, UQCC3, URB2, URM1, UTP14A, UTP14C, VASP, VGF, VMA12, VWA1, WDR18, WDR4, WDR46,
WDR74, WDR77, WDR81, WFS1, YJEFN3, YKT6, YRDC, ZBTB9, ZFAND2A, ZFHX4, ZNF213, ZNF296, ZNF408, ZNF48, ZNF511, ZNF551, ZNF593, ZNF641, ZNF672, ZNF696, ZNF7, ZNF787, ZNRD2, ZPLD1, ZYX

Set: PMC8425158-13046 2021 2088 MOESM2 ESM.xlsx-down-regulated Gene-Gene Id
Study: PMC8425158
